Organism: Homo sapiens
Source: Probes & Drugs

Targets (5):
- TP53 (tumor protein p53): biochemical pActivity 4.8
- POLB (DNA polymerase beta): biochemical pActivity 4.2
- MAPT (microtubule associated protein tau): biochemical pActivity 7.0
- RXFP1 (relaxin family peptide receptor 1): biochemical pActivity 4.95
- TGR: biochemical pActivity 4.95

Compound: PD230849
